Transcription factor: ZNF83 (zinc finger protein 83)
Species: Homo sapiens
Database: DoRothEA, low-confidence levels D and E
Confidence scale: A (highest, curated) to E (lowest, predicted from motifs or co-expression)

Confidence D, positive mode of regulation (277):
AMMECR1 CLEC16A SNOU13.12 PNPLA6 RUNX1 SLC7A5 MYOM2 LCOR RHOBTB1 TXNDC2 RAP1GAP ZZEF1 UBE2F HEMGN IL1A UBAC1 MORN3 CCPG1 LBH RAB33A RHO ACTB CACNA1A BRD3 SQSTM1
AC018755.16 SNORD118 NFIA COX6CP13 PLIN2 CFAP161 LUZP1 RNA5SP245 RPL39P34 RERE ASTN2 CALML5 CRADD MAZ CNPY3 IL23A RNF187 ABCC4 GRK7 SUMO2P8 CSTPP1 PPBPP2 JSRP1 ACSM3 DDIT4
SYDE2 MARCHF3 FTO AMPD3 RNU11 CUBN LYSETP1 RN7SL284P SLC29A3 ZSCAN31 PRF1 ANK3 UNC5B CACNG7 ABCA4 ERI1 Y_RNA.547 RP1 RNY3P11 HSDL1 GDF15 LRRC8B TPCN1 MIR4672 CFAP144P2
ACAP2 IQSEC2 MAP3K8 FBXW11 SNOZ6.2 BBC3 EHD1 ABLIM3 EPB41 LINC00676 NSD2 ERC2 AC079807.4 H4C8 ZNF331 STK40 KCNK1 MOB1B BACH2 SND1 ITGA9 PRKAR2B CUL4A VPS13D LINC02145
ST8SIA6 XXBAC MED15 ICE1 SEC14L1 LINC01344 JPH3 NEAT1 TRIB3 LINC00534 RAB27A CHD7 CHD4 NDRG4 BCAT2 GLB1 FAM117A HSPE1P20 DLGAP1 ZMYND8 TMSB4X TYW2 ORAI2 SNORA14A STXBP5
DNAJB6 GAB2 FAM53B LOC100421166 DPF3 KCNG1 NPM1P30 RN7SL668P ARPC3P5 RN7SKP241 RPSAP2 TXNIP MIR29B2CHG SLC22A23 RSL24D1P1 SUSD1 MTHFR LINC01992 CD84 DUSP10 TRIM62 ZMIZ1 PHIP AC005083.1 NCOA7
RTN4 ZNF518A PRPF31 MYH9 NPAS4 STRIP1 RN7SL542P RNU4 IZUMO1 SREBF2-AS1 CASZ1 RPGR HIGD1AP13 PLEKHM3 FXNP2 MAD2L1BP TLK1 C3orf86P RCAN3 METAZOA_SRP.177 RP6 CYREN SH3GL1 NFIX TUBBP9
CHIC2 MYO16 BRSK1 RHOBTB3 ANKRD33 RCOR3 PATJ TBPL1 USP48 ADAMTS14 H4C9 ZBTB14 ANXA4 AC006499.7 PCED1B TBX6 CTBP1 UBE2Q2P9 BRD4 MYO18B MIR3681HG RBFOX3 RPL23AP65 SCN10A LINC00870
FNIP2 SPIRE1 CTBS IL1R1 RNU5B-1 CDKAL1 LINC00656 KCNK9 PRAG1 ZC3HAV1 GTF2I NAV2 NABP1 OR10AA1P CORO1C EMC3 TRIM33 CTD ENOX2 TULP2 H3-3B NKAIN1 GRM8 KIF2A LAPTM5
AC006486.10 KCTD20 RHAG PRKCB AVL9 SLC30A10 SBK1 CYB5R4 DYRK1A USP20 FNDC3B HDC RPS4XP19 PGPEP1 PTP4A2 LINC00824 ABHD5 MIR1208 CDCP1 PCBP1 MAP1LC3B2 ADGRB3 KSR1 CPED1 ZFYVE1
PDIK1L LINC00856 PDE4C ST3GAL2 LINC02212 NEDD4L TSPAN1 RNU7-1 PTBP1 AC002366.3 PTRH2 SRSF4 CDYL RNU6-1 RNA5SP493 FOSL2 CRTAC1 SHLD1 RNA5SP117 ANO10 FBXL20 MARF1 NXF3 RABGAP1L BLOC1S4
DNAJB12 POLRMTP1
